Disease: adult-onset leukoencephalopathy with axonal spheroids and pigmented glia
Species: Mus musculus
Database: Alliance of Genome Resources disease annotations
Description: A leukodystrophy that is characterized by progressive dementia, apraxia, apathy, impaired balance, parkinsonism, spasticity and epilepsy and has material basis in heterozygous mutation in the CSF1R gene on chromosome 5q32.
Identifier: DOID:0080523
Synonyms: adult-onset leukodystrophy with neuroaxonal spheroids; ALSP; autosomal dominant leukoencephalopathy with neuroaxonal spheroids; familial dementia, Neumann type; familial progressive subcortical gliosis; GLIOSIS, FAMILIAL PROGRESSIVE SUBCORTICAL
Parent terms: is a autosomal dominant disease; is a leukodystrophy; is a Leukoencephalopathies
Evidence codes: IEA electronic annotation

Associated genes (1):
- Csf1r (colony stimulating factor 1 receptor): implicated via orthology, IEA based on CSF1R (Hsa)
